Organism: Drosophila melanogaster
Source: Gene Ontology annotations
Aspect: biological process
Evidence codes: IDA direct assay; IEA electronic annotation; IGI genetic interaction; IMP mutant phenotype; IPI physical interaction

Genes annotated directly (10):
- Ptp61F (Protein tyrosine phosphatase 61F): involved in, IGI with Akt PMID:24752400; IGI with Pi3K92E PMID:24752400
- dj-1beta (dj-1beta): involved in, IMP PMID:30540251
- slmb (supernumerary limbs): involved in, IPI with Akt PMID:24068890
- mts (microtubule star): involved in, IGI with Akt, wdb (part of negative regulation of insulin receptor signaling pathway) PMID:18827008
- wdb (widerborst): involved in, IGI with Akt PMID:18827008
- CG6005 (uncharacterized protein): involved in, IEA
- Pten (Phosphatase and tensin homolog): involved in, IMP PMID:10823906; IMP PMID:11832249; IGI with rictor PMID:17369395; IMP PMID:30540251
- Cul1 (Cullin 1): involved in, IGI with Akt PMID:24068890
- trbl (tribbles): involved in, IMP PMID:25329475
- PIP4K (Phosphatidylinositol 5-phosphate 4-kinase): involved in, IDA PMID:31091438

GO term: negative regulation of phosphatidylinositol 3-kinase/protein kinase B signal transduction
Any process that stops, prevents, or reduces the frequency, rate or extent of phosphatidylinositol 3-kinase/protein kinase B signal transduction.
Identifier: GO:0051898
Synonyms: negative regulation of phosphatidylinositol 3-kinase signaling/protein kinase B signal transduction; negative regulation of PI3K-PKB/Akt pathway; negative regulation of PI3K/Akt signal transduction; negative regulation of PI3K/PKB signal transduction
Parent terms: is a regulation of phosphatidylinositol 3-kinase/protein kinase B signal transduction; is a negative regulation of intracellular signal transduction
Regulates: negatively regulates phosphatidylinositol 3-kinase/protein kinase B signal transduction
